Organism: Mus musculus
Source: miEAA, GO Annotations indirect mature

microRNAs (69):
mmu-let-7b-5p mmu-let-7e-5p mmu-miR-1190 mmu-miR-1192 mmu-miR-124-3p mmu-miR-129-5p mmu-miR-136-5p mmu-miR-148a-3p mmu-miR-148b-3p mmu-miR-152-3p mmu-miR-15a-5p mmu-miR-15b-5p mmu-miR-16-5p mmu-miR-17-5p mmu-miR-181a-5p mmu-miR-181b-5p mmu-miR-181c-5p mmu-miR-181d-5p mmu-miR-1894-5p mmu-miR-1897-5p mmu-miR-1906 mmu-miR-1907 mmu-miR-195a-5p mmu-miR-1960 mmu-miR-1968-5p
mmu-miR-19b-3p mmu-miR-214-3p mmu-miR-21a-5p mmu-miR-24-3p mmu-miR-26a-5p mmu-miR-27a-3p mmu-miR-29a-3p mmu-miR-29b-3p mmu-miR-29c-3p mmu-miR-301b-3p mmu-miR-3065-5p mmu-miR-3071-5p mmu-miR-3080-3p mmu-miR-30e-5p mmu-miR-3102-3p mmu-miR-322-5p mmu-miR-329-3p mmu-miR-340-5p mmu-miR-342-3p mmu-miR-3473c mmu-miR-34b-5p mmu-miR-362-3p mmu-miR-377-3p mmu-miR-3961 mmu-miR-425-5p
mmu-miR-466d-5p mmu-miR-466f-3p mmu-miR-466i-5p mmu-miR-466k mmu-miR-466l-5p mmu-miR-466m-3p mmu-miR-466o-3p mmu-miR-466q mmu-miR-467f mmu-miR-495-3p mmu-miR-497a-5p mmu-miR-5101 mmu-miR-541-5p mmu-miR-669c-3p mmu-miR-677-5p mmu-miR-692 mmu-miR-698-3p mmu-miR-761 mmu-miR-883a-5p

microRNA set: extracellular matrix binding (GO:0050840)
